PD226151
Homo sapiens, Probes & Drugs

Targets (4):
- ALDH1A1 (aldehyde dehydrogenase 1 family member A1): biochemical pActivity 6.4
- FFP: biochemical pActivity 5.25
- KMT2A (lysine methyltransferase 2A): biochemical pActivity 4.43
- MEN1 (menin 1): biochemical pActivity 4.43
